PMC5110542-Data Sheet 2.XLS-Cocaine CREB1-2000-2015 QIAGEN All Rights Reserved CREB1
Homo sapiens, Enrichr library Rummagene transcription factors

Study: PMC5110542
Set type: gene sets mined from supplementary tables of open-access papers
Resource: https://rummagene.com/

Genes (87):
- ANGPTL2 (angiopoietin like 2)
- ARC (activity regulated cytoskeleton associated protein)
- ARPC3 (actin related protein 2/3 complex subunit 3)
- ATF5 (activating transcription factor 5)
- ATP1A1 (ATPase Na+/K+ transporting subunit alpha 1)
- ATP2B4 (ATPase plasma membrane Ca2+ transporting 4)
- BAG3 (BAG cochaperone 3)
- CAPN5 (calpain 5)
- CDK14 (cyclin dependent kinase 14)
- CDKN1A (cyclin dependent kinase inhibitor 1A)
- CEBPB (CCAAT enhancer binding protein beta)
- CLMP (CXADR like cell adhesion molecule)
- COX8A (cytochrome c oxidase subunit 8A)
- CREB1 (cAMP responsive element binding protein 1)
- CREM (cAMP responsive element modulator)
- CRHBP (corticotropin releasing hormone binding protein)
- CSRP2 (cysteine and glycine rich protein 2)
- CYP46A1 (cytochrome P450 family 46 subfamily A member 1)
- DUSP1 (dual specificity phosphatase 1)
- DUSP14 (dual specificity phosphatase 14)
- ECEL1 (endothelin converting enzyme like 1)
- EGR1 (early growth response 1)
- EGR2 (early growth response 2)
- EGR4 (early growth response 4)
- ESRRG (estrogen related receptor gamma)
- FGF13 (fibroblast growth factor 13)
- FN1 (fibronectin 1)
- FOS (Fos proto-oncogene, AP-1 transcription factor subunit)
- FRMD6 (FERM domain containing 6)
- GADD45B (growth arrest and DNA damage inducible beta)
- GPR3 (G protein-coupled receptor 3)
- HPCA (hippocalcin)
- HSPA5 (heat shock protein family A (Hsp70) member 5)
- ID1 (inhibitor of DNA binding 1)
- IRS2 (insulin receptor substrate 2)
- JUN (Jun proto-oncogene, AP-1 transcription factor subunit)
- JUNB (JunB proto-oncogene, AP-1 transcription factor subunit)
- KCTD4 (potassium channel tetramerization domain containing 4)
- KLF5 (KLF transcription factor 5)
- LSM11 (LSM11, U7 small nuclear RNA associated)
- LSS (lanosterol synthase)
- LYPD6 (LY6/PLAUR domain containing 6)
- MDGA1 (MAM domain containing glycosylphosphatidylinositol anchor 1)
- MFSD2A (MFSD2 lysolipid transporter A, lysophospholipid)
- MIDN (midnolin)
- MTSS1 (MTSS I-BAR domain containing 1)
- NFIL3 (nuclear factor, interleukin 3 regulated)
- NOS1 (nitric oxide synthase 1)
- NPAS4 (neuronal PAS domain protein 4)
- NPTX2 (neuronal pentraxin 2)
- NR4A1 (nuclear receptor subfamily 4 group A member 1)
- NR4A3 (nuclear receptor subfamily 4 group A member 3)
- NRP1 (neuropilin 1)
- NRP2 (neuropilin 2)
- NTSR1 (neurotensin receptor 1)
- OTOF (otoferlin)
- PAM (peptidylglycine alpha-amidating monooxygenase)
- PDYN (prodynorphin)
- PENK (proenkephalin)
- PER1 (period circadian regulator 1)
- PER2 (period circadian regulator 2)
- PTPRN (protein tyrosine phosphatase receptor type N)
- RBP4 (retinol binding protein 4)
- REM2 (RRAD and GEM like GTPase 2)
- RGS2 (regulator of G protein signaling 2)
- SCG2 (secretogranin II)
- SERINC2 (serine incorporator 2)
- SERTAD1 (SERTA domain containing 1)
- SGK1 (serum/glucocorticoid regulated kinase 1)
- SLC2A14 (solute carrier family 2 member 14)
- SLC2A3 (solute carrier family 2 member 3)
- SLC6A1 (solute carrier family 6 member 1)
- SLC6A11 (solute carrier family 6 member 11)
- SMAD6 (SMAD family member 6)
- SOD2 (superoxide dismutase 2)
- SPAG4 (sperm associated antigen 4)
- SPHKAP (SPHK1 interactor, AKAP domain containing)
- SV2C (synaptic vesicle glycoprotein 2C)
- SYN2 (synapsin II)
- TAC1 (tachykinin precursor 1)
- TACR3 (tachykinin receptor 3)
- TAGLN2 (transgelin 2)
- TPO (thyroid peroxidase)
- TPT1 (tumor protein, translationally-controlled 1)
- TPT1P8 (TPT1 pseudogene 8)
- TRH (thyrotropin releasing hormone)
- VGF (VGF nerve growth factor inducible)
